Set: LAN-2
Species: Homo sapiens
Database: Enrichr library DepMap CRISPR GeneDependency CellLines 2023
Set type: genes whose CRISPR knockout reduces the fitness of a cancer cell line
Resource: https://depmap.org/

Genes (371):
MICOS10, EPOP, ANKRD49, UXS1, CD276, WDR93, RAB7A, TEFM, OVGP1, SEPSECS, BLTP3A, TCERG1, INTS10, MTF1, CLDN6, NFE2L3, TRIM9, SPICE1, H1-4, ZC3H13, QRSL1, DHRS7B, UBE2S, NAA30, ANKS6,
PRDM10, EMC4, BAP1, PHOX2B, IMPDH2, ZFAND5, ATP5MC1, UCN, TSC2, ASCL5, LRRC37A2, PCNX3, NEU2, TAF5L, HK2, ANAPC13, PPME1, RNF168, MXRA7, CDK6, KRTAP4-3, AKTIP, CAPN9, THAP3, NSMCE1,
CHTF8, TM2D1, ZFX, COPS9, DACH1, ENDOG, STAG2, GCN1, HCRT, MBTD1, SYPL2, CPT2, DUSP3, KLF16, COX5B, RIMBP3, LACTB, PCNT, BCL2, LLPH, PHF12, BARD1, PPL, TYRO3, SLC25A5,
MED19, APC, CITED4, MRPS18B, MAF1, TSACC, COX6A2, GREM1, MMP17, FANCM, INHBE, CENPX, SIGLEC11, VPS35L, TPBGL, CLK2, MAGEH1, PEX6, RABIF, TOR1AIP2, MRPL48, KIF2C, H3C4, NCOA4, PRORP,
MYO1H, SAP130, MEN1, FRG2C, BLTP2, RARS2, SCG5, AJM1, DAP, FANCE, WDR44, FBLIM1, OR13H1, TKT, EPS8L3, PTBP1, LIMD2, KMT2B, ARGFX, MKRN1, CA5A, PROCA1, WSB2, HSPA6, SYNCRIP,
COX11, KATNB1, NDE1, MRPL50, ZNF417, LAMTOR4, CACNB3, CR1L, ZMIZ1, RSRC2, E2F3, PPP2R2A, INTS13, UBL4B, SLC25A38, MEMO1, XRCC2, DDN, GPI, SLC2A1, LCE3A, CYB561D1, ARPC5, TAF13, RSPH9,
KIF14, SLC38A2, PPM1G, THOC6, EP300, GLTP, HSP90AB1, NRBF2, HIGD2A, MYCN, MICOS13, BRCA1, CDC25B, MGA, PIGY, SMG8, NDUFA6, SOX11, DUXA, AURKAIP1, HNRNPA1, LDB1, ATP23, RMI2, DEFB129,
DLST, RILP, OVCA2, HMGN1, AMBRA1, MRPL17, SLC4A1AP, IPPK, MIER1, SMCHD1, TSEN34, SEC62, HNRNPA1L2, CRYGD, CS, PEF1, FXYD1, MYO18A, SLC25A26, KRTAP10-9, CFAP263, BRIP1, PDS5B, C8orf33, FARS2,
NCOA6, FAF2, COA7, NPEPPS, MRPL28, DSCC1, PDCD6IP, PFDN4, OTX1, UBE2F, RILPL2, DNM1, GET4, ADSS2, ZFP36L2, TMSB10, MPV17L2, KRTCAP2, TRMT61B, MGAT1, EPCAM, TRIM61, RBM5, PFAS, MIEN1,
DMRTA2, MRPL40, SAMD4B, EEFSEC, OR1D5, MRPL18, CIAO2A, MAIP1, IRS2, GOLGA6B, PTTG1, CSH2, FANCF, ATP13A1, WDR83OS, RAB13, EXO1, GARIN4, PIGH, KLHL11, CEP43, MTHFD1, XTBD1, MIB1, MRPL2,
SETDB1, TSPYL5, AKR7A3, DNLZ, MRPS9, ENSA, HOXD13, TRIM28, GOLGA8R, FLII, TADA2B, HAPLN2, USP24, RBM15, UBR5, FPGS, H1-2, TEDC2, SVBP, SLC19A3, ZNF662, RTTN, CARM1, HNRNPD, CTXN1,
ABHD17A, RCC1L, MARCHF5, VPS54, TMEM201, GFM1, CREG1, PHOX2A, COX6C, ARHGEF5, FKBP1A, MATN1, OR10A4, SLC16A1, HNRNPA0, OLFML3, ZNF593, OR2T2, SLC3A2, C17orf58, POLQ, ORC3, CDC25A, PRRC2A, CEBPA,
H2AC8, DCAF6, BRD1, MRPL16, SPAG5, SEPHS2, UNC45B, MRPL14, DAXX, MED24, KDM5A, WRAP73, OCLN, ITGB5, CNOT9, MT1X, HNRNPR, TRIM46, RRAGA, NXT1, OR4N2, PDCL, PDS5A, SFR1, TWF1,
FRG1, DMBT1, DICER1, VDAC2, NPB, H2BC18, C6orf89, FAM50A, EXOC8, DYNLT1, KIF18B, TMT1A, GARIN1A, OR1E2, YOD1, COG6, RHBDF1, MRPS31, MLX, NDUFA13, ARF6, VTI1B, SINHCAF, MZT2A, ZNF646,
CORO6, BAZ1B, HSD11B1, RTRAF, NSMCE4A, LRP8, ASNS, ZACN, TUBD1, MZF1, KPNA2, SHE, BTAF1, NUTM2A, CTNNBIP1, EIF5B, NUDT16L1, PHC2, RERG, TFAP4, IL17D
